Organism: Homo sapiens
Source: ChEA3, Enrichr query co-occurrence library
Content: the 300 genes that most often appear with the factor in gene lists submitted for enrichment analysis

Co-occurring genes (298):
NCOA3 EGR1 EGFR DLEC1 PTP4A3 PDPK1 PPARG CDKN1A PIK3R1 BHLHE40 VEGFA FOS PPARGC1A HOOK2 NR3C1 PXDN STAT3 PRNP EPAS1 ABCA1 JUN ACSL1 CCND1 DDR2 LRIG1
MYC FANCA BCL6 RXRA FOXO1 CTDSP2 KLF15 EPHX2 RORA VSIG2 PCDHB16 CEBPA TXNIP ESR1 HHAT TINAGL1 PDK4 THRB BCL2 PRKCSH ATF3 NDRG1 CEBPB IGF1R AURKB
FOXO3 HIF1A ALDH6A1 APOE LPL TNS1 CPT1A FN1 SMAD3 CELSR1 ACACB KLF4 CD36 AKR1B1 LPIN1 SREBF1 DDIT4 GLUL NFIA NFIB FASN TIMP3 CHEK2 CDK6 PTEN
SOX9 RUNX1 PLPPR3 AHNAK SGK1 STAT1 LIFR MET FGF1 HOOK1 CD44 LDLR PLPP3 ITGA6 FGFR1 SERPINE1 IRS1 FADS1 ZBTB20 CAT VDR GHR C3 KLF9 NR4A1
AGXT FKBP5 IGF1 MLXIPL TGFBR2 FMO4 HIPK2 DUSP12 BTG2 CNTN1 SGK3 PRKCA PPARGC1B THBS1 ACAA2 CAV1 ATXN1 IRS2 TSC22D3 GC CLU ZBTB16 COL1A1 NCOR2 ETS1
POLR2D NFE2L2 CMBL CCN2 CCND2 USP2 MGLL ALDH1A1 TGFBR3 SOX6 SORBS1 MELTF CXCL12 JUNB GNPDA1 GADD45G TGM2 IGFBP3 VLDLR SOCS3 SP1 INSIG1 RHOB PCK1 COQ8A
TFRC NFKBIA ABAT LPP NTRK2 INSR GSN MME SERPINB8 PDE4DIP NEDD4L GPT2 TCF7L2 ALDH2 FBF1 CXCL10 CXXC1 ERBB3 FLT1 SMARCA2 LGALS3 LGALS12 ERRFI1 NR1D1 DGAT2
TRAF3 HMOX1 ZFP36L1 TEF PIGU SLC4A4 TPM1 TEAD1 ANK1 PPP1R3C RARA EFNA2 DHRS3 CHPT1 BMAL1 NRP1 THRA NFKB1 FZR1 EHHADH ID2 KLF6 ANGPTL4 GPAM ADHFE1
LPAR1 MAF CHD6 GDF15 EPHX1 ITM2C PKN1 PGAP3 RREB1 SERPINE2 ARID5B ACSS2 MKNK2 CEBPD FGFR3 SOAT2 CREB1 ASS1 SLC7A2 KLHL24 SLC2A4 PANK1 NOTCH1 MLF2 AHR
APP SOD2 GADD45A DPYSL2 NDRG2 ETS2 FADS2 ELOVL6 C1D FLNB TP53 MMP2 IRF1 GATD3 ABCB1 PTCH1 VIM SDC4 HSPB1 FGFR2 MYB ID1 HNF4A IGFBP5 ATP1B1
GPD1 PRKCE BCL2L11 PLCE1 KANK1 PFKFB3 SELENBP1 NAMPT MAFB SLC2A1 ALDH1L1 HECA MTUS1 ZFHX3 NFIX ICAM1 RORC G0S2 EP300 HMGCS2 FZD9 TGFB1 GRB10 ERBB2 JUND
TGFB2 ATP2B4 DPYD FOSL2 ADRB2 TRIM2 CREBBP MRTFA ZEB1 BDH1 CFLAR F2R S1PR1 ITPR1 NPAS2 NPPC HADH MGST1 NFIC ACOX1 ABLIM1 CCN1 PRKAA2

Transcription factor: PPARA (peroxisome proliferator activated receptor alpha)
